Organism: Homo sapiens
Source: ChEA3 tissue library, fibroblast
Content: genes co-expressed with the factor in samples of this tissue

Co-expressed genes (300):
RP11-959I15.1, POLDIP3, C1QTNF12, CCS, RP3-468K18.7, RP4-738P11.4, CCDC149, TCAP, CTA-313A17.2, TRPC5, SMG6, OSTM1, UPP1, ULK3, MRAS, TMEM205, CATSPERT, CDK9, SEL1L2, NMRK1, ZNF736P9Y, EDC3, RP11-640N20.9, CTB-1144G6.5, RP11-193F5.4,
RFXANK, ACOX3, SUV39H2, MTFP1, NDFIP1, RP11-388M20.7, SHISA5, CCIN, RP11-255B23.1, IDH3G, CCDC74A, OR7E55P, CLTB, FHL3, LRRCC1, TIMM8BP2, DTNA, SLC25A11, RP11-1319K7.1, RP11-195E2.2, TUBGCP6, CD2BP2, RP3-403A15.1, ATP5MKP1, FZD2,
TRMU, LRRFIP1, C5orf47, SHARPIN, KRT8P4, CHST1, NELFE, NABP2, VEGFB, RP11-10K17.3, GMPPB, MAPK11, RNF26, RP11-137N23.1, SLC33A2, OSTCP5, FAM174C, RPL6P30, SPMIP4, GAL, RP11-740N7.4, FBH1, SLC3A2, THAP10, IFNGR2,
AUP1, MORF4L1P5, RER1, SEC16B, AC005086.1, BOD1, RPL27AP, TGFBR3L, TSPO, PLAUR, PPIC, SAMD14, SLC35A4, MYL6, NRBP1, PGLS, RP11-640N20.6, TBL3, MYDGF, EGLN2, LIMS2, PRDX5, SMIM29, AGK, GAMT,
FPGS, SIPA1, MRPS34, GPAA1, SRM, FBXL15, RP11-184I16.3, MFSD11, TSSC4, TFPT, MRPL28, TOMM6, CD82, RABAC1, PFN1, MCRIP1, PRPF31, CREM, NDUFA13, LAMTOR2, MRPL37, INPP5K, PABPC5, LMAN2, AKR7A2,
SLC25A39, TPM2, TBCB, SARS1, VPS18, BOP1, CYC1, INPP5E, RP11-438E8.2, NDUFB7, PHPT1, AC133965.1, RHBDD3, HSPBP1, EIF3G, SLC52A2, DEAF1, ICAM3, COPE, MUC17, SLC39A3, GFUS, WDR46, TMSB10, SPAG11B,
MRPS26, SIRT6, PPP4C, PPCS, PUF60, NFATC1, SPR, WDR18, JTB, E4F1, PRELID1, SMARCB1, SLC6A17, GPS1, MRPL38, NPDC1, NKAPL, FXYD5, SIGMAR1, RNF25, MVB12A, ATG4B, RPL35, LFNG, RTL8C,
ARF5, PPIB, CLTA, SDHAF1, ENTPD6, C1orf122, BAK1, FOXRED1, TMCO6, STUB1, ELOF1, ZBTB17, FADD, SUMF2, YY1AP1, RAB24, P2RX3, MRPL4, C1orf35, RPN2, EIF5A, WRNIP1, MLF2, RUSC1, EDF1,
SERTAD1, VPS28, FAM199X, RP11-495P10.10, TOM1, AVEN, RPUSD1, MPG, SCAMP3, TMED3, MRPS2, ZNF362, UNC93B1, VASP, CASTOR1, RNF208, AC009302.2, ARHGEF40, CMIP, GUK1, UBTD1, MAF1, PSMD13, SNX29, SLC9C1,
ARRDC2, SLC25A1, AC016577.1, COASY, LSM4, DCXR, CDIPT, AAMP, CHMP1A, B4GALT7, ANXA11, ABHD16A, YIF1B, ARL6IP4, PDLIM7, EIF6, ANTKMT, FLYWCH2, SCAND1, CCDC140, MIF, SNTA1, PPP1CA, EEFSEC, RRAGA,
RBM42, RP11-118F2.2, RAC1, RMDN3, WDR54, RHOC, PA2G4P1, RPS19BP1, RPL29, CH507-9B2.3, OXLD1, RPS15, NUDT14, NAA60, TIMP1, TMEM164, TMEM175, RCBTB1, MZT2B, PSMB1, SEPHS2, MRPL12, SPNS1, MCTP1, S100A16,
CST3, RANGRF, DDOST, LYPLA2, MRPL45, GRN, NME4, CEP131, STARD3, SLC35B2, AGPAT2, HYAL2, ELOVL1, PEPD, GCAT, NOP16, CHMP6, ZFAND2B, RPL8, NAPRT, MTG1, TMEM160, SYCE1, PIN1, RPN1

Transcription factor: PREB (prolactin regulatory element binding)
